dentin dysplasia type IB
Rattus norvegicus, Alliance of Genome Resources disease annotations

A dentin dysplasia characterized by teeth with crowns that have normal morphology and roots that are short, blunt, and malformed, resulting in tooth hypermobility and subsequent exfoliation of permanent dentition starting in the second decade that has material basis in heterozygous mutation in the VPS4B gene on chromosome 18q21.

Identifier: DOID:0070705
Synonyms: DENTIN DYSPLASIA, TYPE IB
Parent terms: is a autosomal dominant disease; is a dentin dysplasia
Evidence codes: IEA electronic annotation

Associated genes (1):
- Vps4b (vacuolar protein sorting 4 homolog B): implicated via orthology, IEA based on VPS4B (Hsa)
